Cholesteryl ester transfer protein (CETP)
Therapeutic Target Database, clinical trial target

Gene: CETP
Synonyms: Lipid transfer protein I; Cholesterol ester transfer protein
Class: Bactericidal permeability increasing protein
Function: Allows the net movement of cholesteryl ester from high density lipoproteins/HDL to triglyceride-rich very low density lipoproteins/VLDL, and the equimolar transport of triglyceride from VLDL to HDL. Regulates the reverse cholesterol transport, by which excess cholesterol is removed from peripheral tissues and returned to the liver for elimination. Involved in the transfer of neutral lipids, including cholesteryl ester and triglyceride, among lipoprotein particles.

Drugs by highest clinical status
Phase 3: Evacetrapib (inhibitor); Dalcetrapib (inhibitor); Anacetrapib (inhibitor)
Phase 2: JTT-302 (inhibitor); DRL-17822 (inhibitor); TA-8995 (inhibitor)
Phase 1: BAY-60-5521 (inhibitor)
Discontinued in Phase 2: Torcetrapib (inhibitor); CETi-1
Discontinued in Phase 1: CP-800569 (inhibitor); R7232 (inhibitor); DS-1442 (modulator); PF-3185043 (inhibitor)
Preclinical: BAY-38-1315 (inhibitor)
Investigative: TETRAHYDROQUINOLINE A (inhibitor); SC-795 (inhibitor); NSC-89508 (inhibitor); TETRAHYDROQUINOLINE B (inhibitor); NSC-40331 (inhibitor)
